Methyloversatilis universalis FAM5: curated Gene Ontology annotations
Source: UniProt-GOA
Evidence codes: EXP inferred from experiment

glutamate-methylamine ligase activity (molecular function, GO:0047943)
- gms (Glutamate--methylamine ligase): enables, EXP PMID:19943898
